Organism: Gallus gallus
Source: Gene Ontology annotations
Aspect: biological process
Evidence codes: IEA electronic annotation

Genes annotated directly (1):
- HIPK2 (homeodomain interacting protein kinase 2): involved in, IEA

GO term: lens induction in camera-type eye
Signaling at short range between the head ectoderm and the optic vesicle that results in the head ectoderm forming a lens.
Identifier: GO:0060235
Parent terms: is a developmental induction; part of lens morphogenesis in camera-type eye
